Organism: Homo sapiens
Source: GeneSigDB
Tissue: Colon
Study organism: Human
Platform: Clontech_Atlas_13K
Source paper: PMID 15307139, Table5a1

Genes (11):
CCNA2, CDC25B, CKS2, EIF3B, FN1, HMGA1, IFITM1, LCN2, MMP11, SPARC, TGFBI

Signature: Colon_Koehler04_12genes
Table 5. Upregulated genes differentially expressed in colorectal cancer compared with normal colon mucosa in this and other studies NGAL was identified by Birkenkamp-Demtroder et al [7] and showed extensive up-regulation in some tumours in this study (see Table 4).
